# Top 500 upregulated genes for SARS-CoV-2 infection in human cornea from GSE164073

Organism: Homo sapiens
Source: Enrichr library COVID-19 Related Gene Sets 2021
Set type: gene sets from coronavirus studies: infection signatures, host interactors and screen hits
Resource: https://maayanlab.cloud/covid19/

Genes (470):
CDC25B, PNMA2, HBP1, OPRL1, PLXNA4, GBP2, MAPK8IP2, LDLR, PCNX2, PXDN, CACNA1G, CDKN2B, CLIP3, IL17D, YPEL3, IGF2R, EEIG1, CHI3L2, PNRC1, SLC39A8, CLEC1A, XYLT1, SVIL, GAS7, HMGCR,
MTHFR, C1R, STC2, ABCA9, TMEM170B, NPAS2, SLC6A9, CREB3L1, TNIP1, TMEM132B, MMP14, SAMD9L, MAN1A1, STEAP2, TLR2, SLC11A2, TBC1D2B, CTSS, GAA, SETBP1, PLBD2, ANGPTL7, TRIL, CYLD, GFRA1,
ITGB3, AHNAK2, SLC22A3, RGMA, NRP2, TIAM2, GAL3ST4, SEMA3C, IRF1, FTH1, CYP1B1, EDNRB, ZC3H12A, SPOCK1, PTCH2, GPR176, CLU, NCAM1, EPSTI1, ITGA11, FASN, SH3D19, ADGRA2, FAP, IFT140,
EFNB3, TFDP2, IL16, PCSK5, PDGFRB, ADH1B, APCDD1L, ZNF521, AMOT, TNFAIP2, TPP1, FREM1, CTIF, REPS2, TP53INP1, SLC39A14, ADAM33, ZNF219, COL6A3, LUM, CCND2, POPDC1, WASF3, TP53INP2, PARP10,
AFF3, SESN2, NUMA1, RPS6KA2, RORB, PRKN, G0S2, ADM2, MGP, PIM1, FBXO32, P2RX7, NFKB2, APOL6, MXI1, CTDSP2, LRRC15, ZBTB47, PPARGC1A, TCP11L2, MVD, PAPPA2, SATB1, TBC1D17, TTYH3,
CYP19A1, EPHA4, GCH1, SDK1, CDC42EP3, SLC1A3, FOXP1, TRAF3, LPIN1, MAML3, HECW2, C1S, LRIG1, DENND2A, TNFRSF21, VEGFB, PTPRK, PLEKHM1, TPCN1, SPTA1, IQSEC2, BTN3A3, ANK2, NID2, DPYSL3,
CALCOCO1, NFIX, C1RL, CH25H, RBPMS, STXBP6, CLSTN3, SH3RF2, DRAM1, COL10A1, CD109, CACNB4, TMEM119, COQ8A, NFKBIA, RAB11FIP4, C3, CORO2B, PTGFR, FAM43A, MSC, SGCD, MFAP4, KLF11, MGAT4B,
APBB2, KLHL24, RIPOR3, SLFN5, WTAP, GXYLT2, JUND, CXCL2, ARRB1, NID1, MAFB, ARHGEF10L, NATD1, CFB, HLX, NFIL3, MYO1D, COL6A2, SNX21, FIBIN, PANX2, COL11A1, CREBRF, FADS1, SPATA25,
RASSF4, CNTNAP1, TNS3, ANKRD13B, VMAC, MRO, AKR1B15, ABLIM1, DPYSL2, DPP4, HMGCS1, COL6A1, SYBU, IGDCC4, ZBTB16, ARHGAP28, AKNA, OGN, GJD3, IQSEC1, TJP2, FABP3, INSIG1, COL7A1, KLHL21,
LRP1, FOXN3, FAM20A, TNFAIP3, TRIM22, ASPN, ZNF423, SLC43A2, RHOU, MACROD2, ARHGEF2, SLC23A2, OTUD1, POU2F2, SPIN3, TRIM8, TBC1D16, SLC35E2B, DGLUCY, BTN3A1, HTR2A, CYP51A1, LTBP2, DDR2, PGPEP1,
COL5A3, SMG6, MMP19, ZFP36L1, UBA7, FN1, UCN2, SLC2A12, SOBP, ANKRA2, ZNF358, ABL1, MXD1, PTCH1, ANKRD33B, CRTC1, ADAM17, BDKRB2, IRF2BPL, RELB, ACSL1, PLAU, PIK3IP1, LAMA2, IL17RC,
SSBP2, ITGB8, DNM1, TAB3, SREBF2, EVC, NTNG2, TAPBP, ABI3BP, CRTC3, TSHZ2, ABR, CLDN1, NHSL3, RNPEPL1, RUNX1T1, TNFSF14, CXCL12, CA12, YPEL2, CXCL1, PML, CCL8, PDXK, KLF4,
CCDC92, PCBP3, VAMP1, NFKBIZ, FSTL5, FOXO3, SAA2, SLIT3, TMT1A, MN1, CACNA2D4, VDR, ACO1, ACKR3, CD82, SLC16A2, CSF1, KLHL5, ICAM1, OLFML2A, ST8SIA1, SOD3, KDR, ANK1, RNF150,
SLC6A6, INHA, ABCC1, STON2, LSAMP, HIC1, ZCCHC24, OPTN, ENDOV, PCSK9, EPHB6, ITGA8, KLF13, CFLAR, ACVR2B, NUMBL, PPM1L, PPL, APCDD1, CXCL3, ENOX1, COL14A1, JAG1, COL3A1, VASN,
TNFAIP6, SRPX, FADS3, BACE2, SC5D, ARHGAP20, TG, DHCR7, ZMIZ1, SNX29, VWCE, FAM133B, PDGFRA, GPNMB, GLIS2, CX3CL1, IL32, MMP2, LOXL1, AGRN, IFNGR1, RALGPS1, TNFAIP8, TMEM268, RASL11B,
PCDHGC3, SYNE3, TGFBR3, PDE4DIP, SUSD6, RSPO1, GLI3, PRICKLE1, SORCS2, UNC5B, KANSL1L, PRG4, ZFYVE26, COL24A1, SNX33, ARHGAP32, EDA2R, ANPEP, GLIS3, FBLN1, ELN, CYP7B1, NRCAM, KIAA1549, TMEM132A,
SCD, UAP1L1, ZFYVE1, CLN8, LACC1, MSMO1, UST, PTGFRN, CXCL6, SH3PXD2B, KIAA1671, ZNF362, GDF15, PMEPA1, IRX1, SOD2, PTGDS, SEZ6L2, COL16A1, DTNA, NAMPT, MAP3K8, LSS, NEK10, MKNK2,
MEGF10, KIAA0513, MCC, EBF1, SLC41A2, PDPN, CGNL1, TSC22D3, HMCN1, TLR3, NANOS1, GPRC5B, IL6, SULF2, SLC25A23, MEGF8, BCL2L11, CLDN11, EYA1, ECM2, TRIM47, FAM110B, FAXDC2, CBX7, ZBED3,
SQLE, IRAK2, PLA2G4C, ADD3, FAIM2, SCN2A, PLA2R1, NDRG1, BTG1, OLFML2B, PDZRN3, SLC9A9, LAMB1, CPM, CCNG2, LRIG3, WASHC2A, CXCL5, RIGI, NTNG1

Study: GSE164073
